Organism: Rattus norvegicus
Source: SMPDB, Enrichment Map gene sets
Note: members projected from human orthologs

Genes (13):
Aldh3a1, Aoc1, Comt, Dbh, Dct, Ddc, Fah, Got1, Haao, Hgd, Maoa, Mif, Tyr

Pathway: Dopamine beta-Hydroxylase Deficiency
Identifier: SMP0000498
